Organism: Mus musculus
Source: miEAA, GO Annotations indirect mature

microRNAs (11):
- mmu-miR-466b-3p
- mmu-miR-466k
- mmu-miR-881-3p
- mmu-miR-181a-5p
- mmu-miR-297a-5p
- mmu-miR-466p-3p
- mmu-miR-376c-3p
- mmu-miR-466l-5p
- mmu-miR-466c-3p
- mmu-miR-466d-5p
- mmu-miR-466i-5p

microRNA set: establishment of apical/basal cell polarity (GO:0035089)
